# Lipid Metabolism Disorders

Organism: Homo sapiens
Source: miEAA, MNDR precursor

microRNAs (12):
hsa-mir-1184-1, hsa-mir-124-2, hsa-mir-124-3, hsa-mir-151a, hsa-mir-1972-1, hsa-mir-203a, hsa-mir-371a, hsa-mir-451a, hsa-mir-486-1, hsa-mir-509-1, hsa-mir-663a, hsa-mir-664a
